Organism: Canis lupus familiaris
Source: Gene Ontology annotations
Aspect: cellular component
Evidence codes: IBA biological aspect of ancestor; IEA electronic annotation

Genes annotated directly (6):
- A0A8I3PNI8: part of, IBA
- EIF4G2: part of, IEA
- EIF4A2: part of, IBA
- EIF4E3: part of, IEA
- EIF4A1: part of, IBA
- OTUD6B (OTU deubiquitinase 6B): colocalizes with, IEA

Genes annotated directly: part of, IBA; IEA (13):
- A0A8I3NWB2
- A0A8I3Q422
- EIF4G3
- EIF4E
- EIF4G1
- LOC100685582
- A0A8I3PX40
- A0A8I3MGG6
- EIF4E1B
- LOC119866572
- LOC611215
- A0A8I3S9D5
- A0A8I3PEQ2

GO term: eukaryotic translation initiation factor 4F complex
The eukaryotic translation initiation factor 4F complex is composed of eIF4E, eIF4A and eIF4G; it is involved in the recognition of the mRNA cap, ATP-dependent unwinding of the 5'-terminal secondary structure and recruitment of the mRNA to the ribosome.
Identifier: GO:0016281
Synonyms: cytoplasmic cap-binding complex; eIF-4F
Parent terms: is a RNA cap binding complex; part of cytoplasm
